Organism: Drosophila melanogaster
Source: Alliance of Genome Resources disease annotations
Evidence codes: IEA electronic annotation

Associated genes (9):
- CG8298 (uncharacterized protein): implicated via orthology, IEA based on Gk (Rno)
- Octbeta3R (Octopamine beta3 receptor): implicated via orthology, IEA based on ADRB2 (Hsa)
- Gk2 (Glycerol kinase 2): implicated via orthology, IEA based on Gk (Rno)
- Octbeta2R (Octopamine beta2 receptor): implicated via orthology, IEA based on ADRB2 (Hsa)
- LpR1 (Lipophorin receptor 1): implicated via orthology, IEA based on LDLR (Hsa), Ldlr (Mmu)
- LpR2 (Lipophorin receptor 2): implicated via orthology, IEA based on LDLR (Hsa), Ldlr (Mmu)
- Mtp (Microsomal triacylglycerol transfer protein): implicated via orthology, IEA based on MTTP (Hsa)
- Gk1 (Glycerol kinase 1): implicated via orthology, IEA based on Gk (Rno)
- Spn28Dc (Serpin 28Dc): marker via orthology, IEA based on SERPINE1 (Hsa)

Disease: familial hypercholesterolemia
A familial hyperlipidemia characterized by very high levels of low-density lipoprotein (LDL) and early cardiovascular disease.
Identifier: DOID:13810
Synonyms: APOA2-RELATED CONDITION; familial hyperbetalipoproteinaemia; familial hypercholesteremia; familial hypercholesterolemias; FH; FHC
Parent terms: is a Hypercholesterolemia; is a Hyperlipoproteinemia Type II
